# ZNF155 (zinc finger protein 155)

Organism: Homo sapiens
Source: ChEA3 tissue library, ovary
Content: genes co-expressed with the factor in samples of this tissue

Co-expressed genes (300):
RP11-640M9.4, PPP4R1L, CTD-2514C3.1, FRG1BP, USP42, ZFP69B, CCDC28A, OR2L1P, GPR149, HNRNPA1P72, LSM14A, AC007256.5, ELL2P1, RPS27P25, H3C9P, ALDH7A1P1, FSD1L, AC006195.2, CRYZP1, CTA-963H5.5, RP11-325P15.2, RWDD3, XKRX, KRTAP21-4P, OR5P3,
RP11-184I16.3, DBF4P1, GLUD1P3, AK2P2, RPEP3, MTCO3P31, HNRNPCP1, RP11-671E7.1, PRSS41, CEACAMP6, SESN1, RP11-986E7.2, LRRC34P1, RP1-224A6.8, SYNDIG1L, STARP1, RP11-409K15.1, RP11-249L12.1, MESTP3, RPL23AP74, RP11-106E7.1, UPF3AP2, RP11-420K14.6, GZF1, IMMTP1,
EEF1AKMT2, RPL7P52, CCDC42, GRK7, TRAV13-2, RS1, VPS26BP1, RP11-622C24.1, PTTG3P, ZNF222, WHAMMP2, GSTM3P2, VDAC1P1, CDADC1, RP11-62C3.8, ATP6AP1L, PTP4A2, C3orf85, KCTD16, IMP3P2, LIPT1P1, TXLNB, GAPDHP15, BRI3BPP1, HLA-J,
AC005033.6, NUTM2F, SREK1, CUTC, RPL31P60, RP11-483E23.2, ACKR2, LRRC37A6P, RP1-168P16.3, APTX, RPL7P49, CISH, RP11-62E14.2, PLRG1, ARL15, RP11-578F21.4, ANKRD26P1, RP13-644M16.1, RP11-524L6.2, ASF1A, FBXL13, CWC27, PSMD11, EIF4BP6, SRP72P2,
ZSCAN5C, LIPE, RP11-311D14.1, AC026348.1, HSP90AA4P, EIF4BP3, RP11-556O9.4, RP11-440J4.2, JHY, GUCA1A, ZNF761, AKAP3, WBP2NL, RCBTB1, RP11-134E15.2, FTMT, YBX1P2, CTD-3105H18.14, MPRIPP1, TIMELESS, CDK3, CACYBPP2, POLI, RP13-33H18.1, NKAIN3,
AC018638.1, THOC1, DAP3P2, DNAI1, CFAP91, RBBP4P2, ZNF30, EXOSC1, NSF, RPL4P6, ENTR1P2, ZNF610, RPL23AP7, CCNJ, TRGV2, R3HCC1L, ZNF227, OFCC1, MOCS2, ZW10, STX12, ZNF300, SRPRB, ZNF732, RP11-8H2.1,
RP11-1415C14.4, ASB14, ATP23, RP11-77K12.5, RPE, EGF, NUP214, ST20-MTHFS, RP3-468K18.7, PFDN1, HELQ, RP11-155G15.3, CENPS, NDST4, SRR, KNL1, OR9Q1, OR7E100P, ORC1, MCOLN2, NAA35, XRCC4, SPATA32, THUMPD1P1, RP11-244F12.1,
RIOX2, CTA-313A17.2, XPA, BNIP3P39, GID4, PROB1, RP11-126O22.9, MMP16, SLC25A14, SH3GL3, LTV1, SNW1, MTCO1P28, RP11-349G13.3, PPP6C, NOL8, PDZPH1P, TRAPPC13, MTRF1L, CSTF3, PTPRB, GPR18, ZNF286B, MRPS22, LL0XNC01-221F2.2,
RIPK2, RP11-511I11.1, BRD9P2, NEK3, ZIC3, NDUFAF7, CNN2P4, FBXO30, CDC26, AC136352.3, GNRH1, CYP2F1, KYAT3, BORA, ABITRAM, RFX8, CLCA4, PSME3IP1, KANSL2, TTC6, RP1-196A12.1, RP4-659I19.1, PSIP1, B3GLCT, VWA3B,
COL4A3, RP11-606M12.1, TDP1, CD164L2, VN2R17P, ZC3H10, AC009487.6, MYOM3, KRT18P60, DIPK1A, RBM18, ARMC2, TAF1A, TOMM34, RP11-96J19.4, GDAP1, ATG3, ALG6, THSD1, DPM1, LDHAL6FP, LRIF1, NDUFAF1, RP11-6L6.2, EAF1,
RP11-454P7.3, KPNA3, EEF1A1P25, ZFP69, ZNF143, RP11-103C3.2, KLRF1, ZDHHC6, FAM120A2P, OR51B5, ZNF23, LEO1, VAMP7, DENND10P1, ZSCAN32, RP11-111K18.1, HSF2, SPINK4, ADAD2, NPM1P30, COLGALT2, AC108868.3, PLAAT1, ZNF17, CBX1,
FANK1, TBL1Y, DEUP1, PARP2, MRPL39, ZNF804B, CTB-10G5.1, CHRFAM7A, RPF2, HYCC1, ZNF75D, PPP3CC, EIF4EP1, ERICH2, MOSPD1, EXOSC9, EXOC6B, UBE2V1, SLC25A43, RP11-1319K7.1, RP11-195E2.2, WWP1, PSMC1, GLMN, NRDC
